# GO0005501 retinoid binding

Organism: Homo sapiens
Source: miEAA, miRWalk GO mature

microRNAs (2):
- hsa-miR-375-3p
- hsa-miR-335-5p
